GO term: protein targeting to peroxisome
Species: Aspergillus nidulans FGSC A4
Database: Gene Ontology annotations
Description: The process of directing proteins towards the peroxisome, usually using signals contained within the protein.
Identifier: GO:0006625
Synonyms: protein-peroxisome targeting
Parent terms: is a protein targeting; is a establishment of protein localization to peroxisome
Aspect: biological process
Evidence codes: IBA biological aspect of ancestor; IMP mutant phenotype

Genes annotated directly (4):
- pex7 (protein pexG): acts upstream of or within, IMP PMID:18245820
- pex13 (peroxin PEX13): acts upstream of or within, IMP PMID:18245820
- pex6 (AAA family ATPase peroxin 6): acts upstream of or within, IMP PMID:18245820
- AN0122: involved in, IBA
